# sulfate adenylyltransferase (ATP) activity

Organism: Macaca mulatta
Source: Gene Ontology annotations
Aspect: molecular function
Evidence codes: IEA electronic annotation

Catalysis of the reaction: sulfate + ATP + H+ = adenosine 5'-phosphosulfate + diphosphate.

Genes annotated directly (2):
- PAPSS1 (3'-phosphoadenosine 5'-phosphosulfate synthase 1): enables, IEA
- PAPSS2 (3'-phosphoadenosine 5'-phosphosulfate synthase 2): enables, IEA

Identifier: GO:0004781
Synonyms: ATP:sulfate adenylyltransferase activity; sulphate adenylyltransferase (ATP) activity
Parent terms: is a sulfate adenylyltransferase activity
